GO term: fucose binding
Species: Xenopus tropicalis
Database: Gene Ontology annotations
Description: Binding to fucose, the pentose 6-deoxygalactose.
Identifier: GO:0042806
Parent terms: is a monosaccharide binding
Aspect: molecular function
Evidence codes: IEA electronic annotation

Genes annotated directly: enables, IEA (22):
fucol-e.2, fucolectin-e, LOC100490049, LOC100493719, LOC100493885, LOC100498436, LOC101733552, LOC105947605, LOC116410804, LOC116411481, LOC116411514, LOC116411568, LOC733482, LOC733712, ptx, XB5767169, XB5774338, XB5842389, XB5892895, XB5899551, XB5899797, XB5953580
